Organism: Homo sapiens
Source: Enrichr library GWAS Catalog 2025
Set type: genes mapped to variants associated with a trait
Resource: https://www.ebi.ac.uk/gwas

Genes (24):
TNFSF11, GREM2, SLC1A3, DUSP5, RANBP3L, AKAP11, ATP2B1, CTIF, TLE3, WNT4, AXIN1, ACSS1, SPTBN1, ZNRD2, CACNA1C, FMN2, ZBTB40, PAX1, TNFRSF11B, STARD3NL, RBFOX1, CCDC170, CACNA1E, SMC3

Gene list: LUMBAR SPINE BONE MINERAL DENSITY (INTEGRAL)
